histiocytosis
Homo sapiens, DISEASES (Jensen lab), knowledge channel; confidence from 1 to 5

A lymphatic system disease that is characterized by an excessive number of histiocytes.

Identifier: DOID:3405
Synonyms: chronic histiocytosis X; Hand Schuller Christian disease; histiocytoses
Parent terms: is a lymphatic system disease
Child terms with annotated genes: Langerhans-cell histiocytosis (3); non-Langerhans-cell histiocytosis (11)

Genes annotated directly (3):
- MAP3K1 (mitogen-activated protein kinase kinase kinase 1): confidence 5, MedlinePlus
- BRAF (B-Raf proto-oncogene, serine/threonine kinase): confidence 5, MedlinePlus
- MAP2K1 (mitogen-activated protein kinase kinase 1): confidence 5, MedlinePlus

Further genes annotated to more specific terms (10):
MLPH, SLC29A3, STX11, NPC2, NPC1, RAB27A, MYO5A, PRF1, SMPD1, UNC13D
